Organism: Pseudomonas aeruginosa PAO1
Source: Gene Ontology annotations
Aspect: molecular function
Evidence codes: IBA biological aspect of ancestor; IEA electronic annotation

Genes annotated directly (2):
- msuD: enables, IEA; IBA
- PA3444: enables, IEA; IBA

Genes annotated directly: enables, IBA (4):
PA2090 PA2598 PA2600 PA3954

GO term: alkanesulfonate monooxygenase activity
Catalysis of the reaction: an alkanesulfonate + O2 + FMNH2 = an aldehyde + sulfite + H2O + FMN.
Identifier: GO:0008726
Synonyms: alkanesulphonate monooxygenase activity; FMNH(2)-dependent alkanesulfonate monooxygenase activity
Parent terms: is a oxidoreductase activity, acting on paired donors, with incorporation or reduction of molecular oxygen, reduced flavin or flavoprotein as one donor, and incorporation of one atom of oxygen
